Organism: Mus musculus
Source: MSigDB 2026.2.Mm, GO biological process

Members (5):
Nox3, Fos, Otop1, Stx1a, Mstn

Set: GOBP_RESPONSE_TO_GRAVITY
response to gravity
Exact source: GO:0009629
